MPO Gene-Phenotype Associations
Organism: Mus musculus (genes given as human orthologs)
Source: Harmonizome
observed phenotypes of transgenic mice collected from mouse phenotyping studies

delayed muscle development: LATS2, LGALS1, NF1
  late onset of the induction and/or differentiation of skeletal muscle (Mammalian Phenotype Ontology, MP_0000736)
kidney corticomedullary cysts: GPC3, INVS, PTGS2, WWTR1
abnormal hair follicle melanogenesis: ASIP, MC1R, RAB38, TYR
  failure of or anomaly in the biosynthetic pathway of melanin formation in hair follicles (Mammalian Phenotype Ontology, MP_0004382)
streak gonad: WT1
  impairment of genital ridge development; aplasia of gonadal tissue which is sometimes replaced with functionless tissue (Mammalian Phenotype Ontology, MP_0002214)
enlarged tectum: GLI3, SUZ12
  increased size of the rostral part of the midbrain roof (Mammalian Phenotype Ontology, MP_0009048)
absent epidermis: TP63
  missing the epidermal cell layer in the skin (Mammalian Phenotype Ontology, MP_0001217)
vulva atrophy: KL
portal hypertension: SERPINC1
dilated efferent ductules of testis: ADGRG2, CA2, ESR1, SLC9A3
  an expansion in the volume or area of the lumen of the small seminal ducts that lead from the testis to the head of the epididymis, usually with an increase in contained fluid (Mammalian Phenotype Ontology, MP_0009140)
increased aerobic running capacity: ACTN3, HBA1, SLC25A25
  greater ability to run at defined speeds and/or distances compared to controls (Mammalian Phenotype Ontology, MP_0003060)
abnormal external carotid artery morphology: HOXA1
  any structural anomaly of the terminal branch of the left or right common carotid artery which supplies oxygenated blood to the throat, neck glands, tongue, face, mouth, ear, scalp and dura mater of the meninges (Mammalian Phenotype Ontology, MP_0012731)
dilated mitochondria: CHDH, CTNS, MPV17, MUC2, SLC8A1
  the luminal space of the mitochondria is increased in volume or area, usually with an increase of contained fluid (Mammalian Phenotype Ontology, MP_0011632)
abnormal melanosome transport: RAB27A
  any anomaly in the directed movement of melanosomes into, out of, within or between cells (Mammalian Phenotype Ontology, MP_0008834)
increased alkaline phosphatase activity: ABCB4, ENPP1, JAK1
  greater ability to catalyze the reaction: an orthophosphoric monoester + H2O = an alcohol + phosphate, with an alkaline pH optimum (Mammalian Phenotype Ontology, MP_0011584)
split cervical atlas: PHC2, RARB, RARG
  the first (topmost, C1) cervical vertebra is divided into two branches by a median cleft (Mammalian Phenotype Ontology, MP_0010702)
abnormal fructose absorption: SLC2A8
  any anomaly in the ability of the small intestine to absorb fructose into the bloodstream (Mammalian Phenotype Ontology, MP_0001668)
abnormal conditioned emotional response: GABRA2, SHANK3
  anomaly in an emotional response that has been acquired by conditioning (Mammalian Phenotype Ontology, MP_0002806)
increased post-tetanic potentiation: ADD2, AGRN, NRGN, STX1A
  increase in the size or duration of potentials that persist after tetanic stimulation of central synapses (Mammalian Phenotype Ontology, MP_0002923)
salt-sensitive hypertension: CORIN, CYP4A11, NEDD4L, NPPA, SCNN1B
  sustained high blood pressure that is maintained with a normal or increase in the amount of salt consumed in the diet; blood pressure may return to normotensive with a low salt diet (Mammalian Phenotype Ontology, MP_0004217)
increased aggression toward humans: MAOA, NR2E1, NT5E
  when compared to controls, subjects exhibit greater than the normal level of domineering, assaultive posture and/or hostile physical action toward humans (Mammalian Phenotype Ontology, MP_0001357)
increased urine ammonia level: SLC26A4, UMOD
  a greater amount of ammonia in the urine compared to the normal state (Mammalian Phenotype Ontology, MP_0011735)
increased leukotriene level: IL10
  increased concentration of a family of mediators derived from arachidonic acid which normally stimulate smooth muscle contraction, increase vascular permeability, and may be chemoattractants for inflammatory cells (Mammalian Phenotype Ontology, MP_0009816)
abnormal hippocampus stratum oriens morphology: PAFAH1B1, SMARCAL1
absent amniotic cavity: EXOC4, NR5A2, RAD51
  absence of the closed space between the embryo and the amnion which contains the amniotic fluid and is formed by the fusion of the parts of the anterior and posterior amniotic folds (Mammalian Phenotype Ontology, MP_0012142)
impaired stratum corneum desquamation: ALOXE3, CERS3, ST14
  dysregulated shedding of the outermost layer of corneocytes, affecting the integrity and thickness of the stratum corneum; may result in xerotic and ichthyotic conditions (Mammalian Phenotype Ontology, MP_0009597)
abnormal vertical vestibuloocular reflex: SLITRK6
  any anomaly in the nystagmus or deviation of the eyes in response to stimulation along the vertical axis of the vestibular system (Mammalian Phenotype Ontology, MP_0011041)
abnormal alkaline phosphatase activity: ABCB4, ENPP1, JAK1
  anomaly in the ability to catalyze the reaction: an orthophosphoric monoester + H2O = an alcohol + phosphate, with an alkaline pH optimum (Mammalian Phenotype Ontology, MP_0011583)
esophagogastric junction metaplasia: THBS1, TP63
  conversion of one differentiated cell type to another differentiated cell type at the terminal end of the esophagus and beginning of the stomach (Mammalian Phenotype Ontology, MP_0005494)
increased circulating dihydrotestosterone level: CYP19A1, LRP2
  greater than normal blood concentration of this potent androgenic metabolite of testosterone (Mammalian Phenotype Ontology, MP_0003509)
absent esophagus: CHRD
  absence of the part of the digestive canal through which food passes from the pharynx to the stomach (Mammalian Phenotype Ontology, MP_0004544)
